Organism: Homo sapiens
Source: miEAA, miRPathDB GO Biological process mature

microRNAs (3):
- hsa-miR-106a-5p
- hsa-miR-323a-3p
- hsa-miR-21-5p

microRNA set: interleukin-6 biosynthetic process
